# thiamine

Organism: Homo sapiens
Source: Harmonizome dataset GeneRIF Biological Term Annotations
Set type: biological term
Association: gene-biological term associations from literature-supported statements describing functions of genes
Measurement: association by literature curation

Genes (9):
- SLC44A4 (solute carrier family 44 member 4)
- SLC19A2 (solute carrier family 19 member 2)
- SLC25A19 (solute carrier family 25 member 19)
- SLC19A3 (solute carrier family 19 member 3)
- TSPAN1 (tetraspanin 1)
- HACL1 (2-hydroxyacyl-CoA lyase 1)
- TM4SF4 (transmembrane 4 L six family member 4)
- BCKDHB (branched chain keto acid dehydrogenase E1 subunit beta)
- TPK1 (thiamin pyrophosphokinase 1)
